abnormality of the nail
Homo sapiens, Harmonizome dataset HPO Gene-Disease Associations

Link: http://compbio.charite.de/hpoweb/showterm?id=HP:0001597
Set type: phenotype
Association: gene-phenotype associations by mapping disease genes to disease phenotypes
Measurement: association by data aggregation

Genes (273):
BAZ1B, INSR, LAMB3, ERCC2, CLIP2, ALOXE3, ABCA1, LRP4, EDA, LAMA3, FGFR2, KRAS, RTEL1, HOXA13, FTO, GNA11, PIGV, ELN, IL17RA, LORICRIN, HOXC13, TBL2, RPS6KA3, FAM111A, TRAF6,
UBR1, SMARCB1, FOXN1, CTC1, TREX1, EBP, NECTIN4, KRT83, KRT17, FGFR3, GJB3, TBC1D24, ALOX12B, NOG, IL17F, MPLKIP, WNK1, NLRP1, PDE4D, WNT5A, GPC3, PIGA, ACTG2, ADAM17, SAT1,
FERMT1, WASHC5, RSPO4, POC1A, ARX, POMP, HCCS, RAB3GAP1, PITX1, SOX11, BMP4, BCR, SATB2, ERCC3, PTEN, COL17A1, CDIN1, CCDC22, CASR, IRF6, FLNA, COX7B, EPHX1, SMARCA4, ARID1A,
EDAR, TSC2, PTDSS1, DST, CTSK, ARHGAP31, KRT5, FAM111B, GJB2, ABCA12, FLNB, GLI3, NHP2, NOTCH1, MSX1, KRT1, TGM1, UMPS, CTSC, SHANK3, CLEC7A, RAB7A, IL7R, COL11A1, CD151,
ZBTB20, LMNA, CARD9, ITGA3, EZH2, SMARCE1, STING1, GJB6, IL11RA, DSG1, ATR, RETREG1, ITGB4, FUCA1, NTRK1, IFT43, LIMK1, KRT81, GTF2IRD1, KIF1A, JUP, KRT6A, COL14A1, DCLRE1C, IFT122,
PNPLA1, HPGD, SETBP1, DSP, NSUN2, KRT85, IL36RN, PLEC, GTF2I, IKBKG, KRT9, EFNB1, DLX3, SCN9A, CYP4F22, RECQL4, RBPJ, GJA1, CRKL, BMPR1B, RAB3GAP2, ROR2, CDSN, GJB4, NIPAL4,
UBA1, GDF5, FIG4, IHH, ENG, DKC1, TRPV3, LMX1B, WNT7A, CARD14, ORC1, ATL1, ALG3, NOTCH2, DPM1, NECTIN1, EDARADD, WNT10A, DSG4, LBR, AIRE, KRT16, B3GALT6, RFC2, ACVRL1,
ADA, RIPK4, FZD6, AKT1, STAMBP, KCTD1, LIG4, NSD1, TRAF3IP2, AIP, LIPN, CPT2, BRAF, ZMPSTE24, ZSWIM6, COL11A2, BMPER, NFIX, DLX5, RAG2, TBX4, NSDHL, COL7A1, ECE1, FGFR1,
HGD, TINF2, MAP2K2, KIF11, GPC4, AAGAB, FGF9, TFAP2A, OFD1, RAG1, WDR35, PORCN, EVC, ITGA6, KRT14, CERS3, SHOC2, HRAS, MAPK1, TP63, STK11, SRCAP, SEMA3E, NPR2, FLT4,
SHOX, WRAP53, PLCD1, STAT3, PLOD3, LPAR6, TERC, PRKAR1A, TSC1, KRT6B, SLC35D1, NOP10, SLCO2A1, TBX3, GTF2H5, TCTN3, MAP2K1, KRT86, KIF22, SOST, STAT1, SOX18, UROD, EOGT, TRPS1,
SLC39A4, ADAMTSL2, LAMC2, TERT, UBE2A, EVC2, CHD7, PKP1, USB1, ATP2A2, IL2RG, SLURP1, ARID1B, RMRP, MMP1, WDR19, MBTPS2, TAT, DOCK6, VEGFC, COL2A1, CDH3, PEPD
